RAP1A (Homo sapiens): relations recorded in curated interaction databases

RAP1A interacts with ADGRF3 (BioGRID) [PMID 33961781]; AFDN (BioGRID/HPRD) [PMID 10922060]; AKAP1 (BioGRID) [PMID 34079125]; APBB1IP (BIND/HPRD) [PMID 15469846]; AR (BioGRID) [PMID 32814769]; ARHGDIA (BioGRID) [PMID 26344197]; ARHGEF1 (BioGRID) [PMID 12581858]; BIN1 (BioGRID/HPRD) [PMID 15207703]; BMX (BioGRID/HPRD) [PMID 15207703]; BORCS8 (BioGRID) [PMID 33961781]; BRAF (IntAct/BioGRID/HPRD) [PMID 9560161, 10454553, 16507992, 26280580]; BSG (BioGRID) [PMID 34709727]; CACUL1 (BioGRID) [PMID 33961781]; CALCOCO2 (BioGRID) [PMID 33545068]; CAV2 (IntAct/BioGRID) [PMID 31980649]; CCDC85A (BioGRID) [PMID 33961781]; CD177 (IntAct) [PMID 21193407]; CD53 (BioGRID) [PMID 33961781]; CDC34 (BioGRID) [PMID 29564676]; CDC42 (BioGRID) [PMID 22939629, 26344197]; CDK11B (BioGRID) [PMID 22939629]; CENPM (BioGRID) [PMID 33961781]; CHMP4C (BioGRID) [PMID 31586073]; CLPP (BioGRID) [PMID 32628020]; CPLX2 (IntAct/BioGRID) [PMID 28514442, 33961781].
RAP1A interacts with CUL4A (BioGRID) [PMID 32235678]; DGKI (BioGRID) [PMID 15894621]; DLST (IntAct/BioGRID) [PMID 29128334]; DNAJC8 (BioGRID) [PMID 22939629, 33961781]; DPF2 (BioGRID) [PMID 28533407]; DUSP19 (BioGRID) [PMID 27432908]; DUSP22 (IntAct/BioGRID) [PMID 27432908, 28514442]; DUSP9 (BioGRID) [PMID 27432908]; ECHS1 (BioGRID) [PMID 26344197]; ELAVL1 (BioGRID) [PMID 19322201]; ELOA (BioGRID/HPRD) [PMID 15207703]; ESR1 (IntAct/BioGRID) [PMID 31527615]; ESR2 (BioGRID) [PMID 29509190]; EXOC6 (IntAct/BioGRID) [PMID 28514442, 33961781]; FADD (BioGRID/HPRD) [PMID 15207703]; FAF1 (BioGRID/HPRD) [PMID 15207703]; FAS (IntAct/BioGRID) [PMID 15207703, 25241761]; FEN1 (BioGRID) [PMID 22939629]; FGFR1 (BioGRID) [PMID 18022941]; FTSJ1 (IntAct) [PMID 17353931]; GABARAPL2 (BioGRID) [PMID 12581858]; GANAB (IntAct/BioGRID) [PMID 21988832]; GLP1R (BioGRID) [PMID 25044020]; GNB1 (BioGRID) [PMID 20048162]; GNG12 (BioGRID) [PMID 22939629].
RAP1A interacts with GPC3 (BioGRID) [PMID 33961781]; H2AP (BioGRID) [PMID 33961781]; HDAC1 (BioGRID/HPRD) [PMID 15207703]; HNRNPD (IntAct/BioGRID) [PMID 30021884]; HNRNPDL (IntAct/BioGRID) [PMID 30021884]; HNRNPL (BioGRID) [PMID 28611215]; HNRNPM (BioGRID) [PMID 22939629]; HRAS (IntAct) [PMID 12845325, 16698549]; HSPA4 (BioGRID) [PMID 15207703]; HSPA5 (BioGRID) [PMID 36042349]; IFT22 (BioGRID) [PMID 33961781]; ILF3 (BioGRID) [PMID 22939629]; IMMP2L (IntAct/BioGRID) [PMID 31617661]; INSC (BioGRID) [PMID 33961781]; IQGAP1 (IntAct/BioGRID) [PMID 26496610]; KBTBD4 (BioGRID) [PMID 33417871]; KIAA1549 (BioGRID) [PMID 10454553, 16507992]; KIF14 (BioGRID) [PMID 31586073]; KIFAP3 (IntAct/BioGRID) [PMID 28514442, 33961781]; KLRC4 (BioGRID) [PMID 33961781]; KRAS (BioGRID) [PMID 34079125]; KRIT1 (IntAct/BioGRID/HPRD) [PMID 9285558, 23007647]; LAMP2 (BioGRID) [PMID 34079125]; LGALS9 (BioGRID) [PMID 31995728]; LIMA1 (IntAct/BioGRID) [PMID 26496610].
RAP1A interacts with LINC02870 (BioGRID) [PMID 33961781]; LYN (BioGRID) [PMID 34079125]; MAGEA3 (BioGRID) [PMID 33961781]; MAPT (IntAct) [PMID 35063084]; MARCKS (BioGRID) [PMID 34079125]; MGST3 (IntAct/BioGRID) [PMID 28514442]; MMGT1 (BioGRID) [PMID 27342126]; MRPL34 (IntAct/BioGRID) [PMID 28514442, 33961781]; MTNR1A (IntAct/BioGRID/HPRD) [PMID 17215244, 26514267]; MTOR (BioGRID) [PMID 15854902]; NTRK1 (BioGRID/HPRD) [PMID 11466412]; OR2T10 (BioGRID) [PMID 33961781]; OSGEP (BioGRID) [PMID 33961781]; PARL (IntAct/BioGRID) [PMID 31617661]; PCDHA8 (BioGRID) [PMID 33961781]; PCTP (BioGRID) [PMID 35831314]; PDE6D (IntAct/BioGRID/HPRD) [PMID 11786539, 11980706, 30257685]; PFN1 (BioGRID) [PMID 35831314]; PIGO (BioGRID) [PMID 33961781]; PMAIP1 (BioGRID) [PMID 32913203]; POLE3 (BioGRID) [PMID 33961781]; PON2 (BioGRID) [PMID 22939629]; PPP2R1A (IntAct/BioGRID/HPRD) [PMID 17540176]; PPP4R2 (BioGRID) [PMID 33961781]; PRKACA (HPRD) [PMID 9867809].
RAP1A interacts with PRKD1 (BIND) [PMID 16111639]; PRKN (BioGRID) [PMID 35256949]; RAB1A (BioGRID) [PMID 22939629]; RAB35 (BioGRID) [PMID 34079125]; RAB5A (BioGRID) [PMID 26344197]; RAB5B (BioGRID) [PMID 26344197]; RAB5C (BioGRID) [PMID 26344197]; RAB7A (BioGRID) [PMID 26344197]; RAB8A (BioGRID) [PMID 26344197]; RAB8B (BioGRID) [PMID 26344197]; RABAC1 (HPRD) [PMID 11335720]; RABIF (BioGRID) [PMID 33961781]; RADIL (BioGRID) [PMID 20048162]; RAF1 (BIND/IntAct/BioGRID) [PMID 7791872, 7862125, 8756332, 9564038, 9867809, 10454553]; RALGDS (BIND/IntAct/BioGRID/HPRD) [PMID 10022812, 10085114, 10922060, 11786539, 15856025, 16142231 and 1 more]; RAP1GAP (BioGRID) [PMID 12842888]; RAP1GDS1 (IntAct/BioGRID/HPRD) [PMID 11948427, 20709748, 28514442, 33961781]; RAPGEF1 (BIND/IntAct/DIP/BioGRID) [PMID 9266971, 15856025, 22081014]; RAPGEF2 (IntAct/BioGRID/HPRD) [PMID 10608844, 10934204]; RAPGEF3 (BIND/BioGRID) [PMID 10777494, 15856025]; RAPGEF4 (BIND/BioGRID) [PMID 10777494, 15856025]; RAPGEF5 (BIND/BioGRID/HPRD) [PMID 10777494, 10934204, 15856025]; RAPGEF6 (BioGRID/HPRD) [PMID 11524421]; RASA1 (HPRD) [PMID 2164710]; RASA3 (HPRD) [PMID 2158984].
RAP1A interacts with RASGRP2 (HPRD) [PMID 14702343]; RASGRP4 (IntAct/BioGRID/HPRD) [PMID 11880369, 25241761]; RASIP1 (HPRD) [PMID 15031288]; RASSF5 (IntAct) [PMID 12845325, 15569673]; RBM39 (BioGRID) [PMID 28302793]; RGL1 (BioGRID) [PMID 33961781]; RGL4 (BioGRID/HPRD) [PMID 12874025]; RGS14 (BioGRID/HPRD) [PMID 10926822]; RHEB (BioGRID) [PMID 15854902]; RHOB (BioGRID) [PMID 34079125]; RPL35A (BioGRID) [PMID 33961781]; RUNDC3A (BioGRID) [PMID 9523700]; RYBP (IntAct/BioGRID) [PMID 34316702]; SAAL1 (BioGRID) [PMID 33961781]; SIRT1 (BioGRID) [PMID 18235501]; SMARCA2 (BioGRID) [PMID 15207703]; SMARCA4 (HPRD) [PMID 15207703]; SOD1 (IntAct/BioGRID) [PMID 29128334]; STX7 (BioGRID) [PMID 34079125]; SYVN1 (BioGRID) [PMID 31056421]; TACR3 (BioGRID) [PMID 33961781]; TAX1BP1 (BioGRID) [PMID 33545068]; TBRG4 (IntAct/BioGRID) [PMID 28514442]; TMEM31 (BioGRID) [PMID 33961781]; TNFRSF10C (BioGRID/HPRD) [PMID 15207703].
RAP1A interacts with TRAF6 (IntAct) [PMID 17353931]; TRIM25 (BioGRID) [PMID 29117863]; TRIM67 (BioGRID) [PMID 36215168]; TSC2 (BioGRID) [PMID 12147258, 12842888]; UNK (BioGRID) [PMID 25737280]; UQCRC2 (BioGRID) [PMID 26344197]; VHL (IntAct) [PMID 17353931]; VIRMA (BioGRID) [PMID 29507755]; WASHC3 (BioGRID) [PMID 33961781]; XRCC6 (BioGRID) [PMID 30585729]; YWHAZ (IntAct) [PMID 23622247].
RAP1A is in a complex with APBB1IP (CORUM) [PMID 15469846]; ITGB1 (CORUM) [PMID 16111639]; ITGB1BP1 (CORUM) [PMID 17916086]; KRIT1 (CORUM) [PMID 17916086]; PFN1 (CORUM) [PMID 15469846]; PKD1 (CORUM) [PMID 16111639].